Organism: Rattus norvegicus
Source: Gene Ontology annotations
Aspect: biological process
Evidence codes: IEA electronic annotation; ISO sequence orthology

Genes annotated directly (3):
- Itgam (integrin subunit alpha M): involved in, ISO
- Stat5a (signal transducer and activator of transcription 5A): acts upstream of or within, ISO
- Pla2g3 (phospholipase A2, group III): involved in, IEA; ISO

GO term: positive regulation of mast cell differentiation
Any process that increases the rate, frequency or extent of mast cell differentiation, the process in which a relatively unspecialized myeloid precursor cell acquires the specialized features of a mast cell. A mast cell is a cell that is found in almost all tissues containing numerous basophilic granules and capable of releasing large amounts of histamine and heparin upon activation.
Identifier: GO:0060376
Parent terms: is a positive regulation of myeloid leukocyte differentiation; is a regulation of mast cell differentiation
Regulates: positively regulates mast cell differentiation
